Organism: Homo sapiens
Source: Enrichr library Rare Diseases GeneRIF ARCHS4 Predictions
Set type: genes associated with a disease
Resource: https://www.ncbi.nlm.nih.gov/gene/about-generif

Genes (200):
A1CF, ABAT, ABCA5, ABI2, ACSS3, AFDN, AGAP1, AGO3, AGT, AHSG, ALDH7A1, AMBP, ANG, APOH, ARFGEF3, ARHGAP5, ARMCX4, ASGR1, ASGR2, ATXN2, BACE1, BCL9, BEX1, C14orf132, C2orf72,
C4BPB, CADM1, CADPS, CDH8, CDKL5, CEP126, CFI, CHD7, CHDH, CHRD, CLASP2, CNTN1, CNTN4, COL27A1, CPE, CPN2, CRMP1, CYP46A1, DIP2C, DNAAF9, DPYSL2, DPYSL5, DRAXIN, DSP, DST,
DYNC1LI2, EFCAB6, EHBP1, ERC1, ERO1B, F10, F11, F2, F7, FAM47E, FARP1, FBXO21, FGFR1, FGL1, FMNL2, FMO5, FNBP1L, FRAS1, FTCD, FXYD6, FZD3, GABRB3, GAD2, GC, GLG1,
GNG4, GPC3, GPC6, GRIA2, GRIA4, GTF2IRD1, HACD3, HACE1, HLF, INPP5F, INTU, IQCF3, ITIH2, ITIH3, KALRN, KCNJ6, KCNV1, KIF1B, KIF21A, KIF3A, LECT2, LGR6, LRP6, LSAMP, MAGED4B,
MAGI1, MAGI2, MAP2, MAPK10, MARK1, MCC, MCF2L2, MLXIPL, MRTFB, MST1, MST1P2, MTMR7, MYEF2, MYH10, MYORG, NAV2, NEO1, NINL, NKX2-2, NR0B2, NRCAM, NRXN1, PAK3, PCDH11X, PCLO,
PCSK2, PEG3, PFN2, PIPOX, PLEKHA1, PLXNB1, PNMA2, POGZ, PROC, PRODH2, PRXL2A, PTPN3, PTPRD, PTPRN, PTPRN2, PTPRS, RAB3B, RAB3C, RALGAPA1, RBFOX2, RDH16, REV3L, RGN, RGPD5, RIMBP2,
RPH3AL, RUFY3, SCD5, SCG3, SCG5, SCGN, SERPINA10, SERPINA11, SERPINA5, SERPINA7, SERPIND1, SERPINF2, SESTD1, SEZ6L2, SGCE, SGSM1, SHC2, SHTN1, SLC13A5, SLC29A4, SLC30A8, SLC7A14, SMAD9, SMARCA1, SOX9,
SPAG16, SRD5A1, SRGAP3, STXBP4, SYT14, SYT7, TF, TM4SF4, TMEM181, TNKS, TNR, TNRC6A, TRIM2, TTR, TUSC3, UGGT2, UGT2B10, UNC13A, UNC80, VANGL2, ZBTB20, ZKSCAN1, ZNF445, ZNF462, ZNF532

Gene set: Familial hypopituitarism
